PMC12186250-NIHMS2085662-supplement-3.xlsx-4111_TEAD4_peaks-Gene_Name_TEAD4
Homo sapiens, Harmonizome dataset Rummagene Transcription Factor Associations 2026

Study: PMC12186250
Set type: transcription factor
Association: gene-transcription factor associations from automated text-mining of biomedical literature
Measurement: association by text-mining

Genes (1858):
FAM170A ZIC1 HDAC9 LIMS2 RPS29 RNF180 SPATA6 TMTC3 MAB21L2 PRR16 ASB17 HEMK2 SGCG DNAH5 SLC22A1 STPG4 ACTL7B FNDC3B ANAPC10 CHML PSME4 MRGPRX4 SLC9C2 SYDE2 CLK4
PDE3A ASH2L AKAP5 ABCA13 ANXA10 OSBPL9 RDX CCL16 KLHL32 CSTPP1 HYAL4 GTF2IRD1 PDK1 PHOX2B ELOVL7 SETX CNTN6 HSPA12B STN1 TEX47 OR2F1 AUTS2 CXCL8 SCYL3 ANK1
NELL2 SPSB1 KCNS3 TEAD1 RELN CAAP1 TMEM196 FDX1 TNIK EIF1B KCNE1 CCSER1 TTC29 OR6M1 VEGFC LY75-CD302 ROBO1 MTMR12 AP1S3 SCN2A SKIL OVCH1 TENM3 RASGEF1B AHSA1
EHF ESD PTGR3 ATPSCKMT SNCAIP YWHAB ADAMTSL4 DNAH11 KIRREL1 DHTKD1 GRID2 LIN9 ANGPTL3 PPP1R2C CCDC33 LSR CHMP1B NNMT TNS3 LCORL EEPD1 LRMDA SH3BGRL DEPDC1B MAN1A1
TMEM178A BRINP3 FABP5 PPP1R12B SREBF1 EGLN3 TSHZ2 DCAF4L2 PDE11A CLEC14A SOX17 PDE4D FAT1 NRP2 MKRN2OS ATP13A4 LAMA1 LY96 SH3RF1 FBXO38 WWOX ANO4 FHAD1 UNC5C SCLT1
P2RY14 CDH8 ARSB CLSTN1 SLC22A2 NMBR HYI KCNMA1 ASB18 FREM2 LBH VPS13A RBIS SSTR4 EPB41L3 RPA3 TKTL2 FZD5 RAPGEF4 DCDC2C AFF2 ZNF462 HCN1 SLC36A3 MTNR1A
CCDC81 MRAP2 EDAR POU2F1 NUAK2 RNF182 GATA6 GLIPR2 CRIPTO3 SCN8A TRIB1 SEMA5B PABPC4L OR51E2 NCKAP1 LRP1B ARG1 OLFM3 NKAIN2 CCDC71L DSEL HHAT MMP16 PTAFR STK24
NBPF6 HIVEP2 NAP1L2 SSBP2 KLHL29 IGSF11 DMAC1 LUZP4 NEDD1 SLC14A2 QPCT TRABD2B COL21A1 NBEA GABRB1 AIG1 HOXA1 ATP6V0A4 ELMO1 GUCY1A1 VTA1 CENPC LRGUK RALA MGAM
TES RIOK1 CTAGE1 COLEC10 SLC24A4 MAPK10 PDHA2 RALYL AHI1 MED30 SYNPO2 CEBPD KCNJ3 PTCHD4 TMEM178B FUT9 LGSN GPR135 ANO3 MAPRE3 SPP2 GIMD1 GLYATL1 GNRH2 PAM
CSMD3 RIMS1 KCTD12 MBIP ST8SIA2 DDX10 BTBD3 EPB41L1 SETD2 THUMPD2 UFM1 VANGL2 FAM3C RANGRF RBMXL1 GXYLT1 CTNNA2 MACROD2 RSU1 PRKCH GALC FZD1 AMDHD1 HOPX CDK6
UCK2 TPO LMO7 FBXO33 HHIPL2 ETNPPL PPP1R1C RANBP3 P2RX3 RPRM TXNDC8 RPA4 AR BANK1 STXBP6 LRP2 CXCL2 FAM234A JCAD ADRA2A CSMD1 PLCB4 CALB2 ZBTB16 WDR64
AEBP2 GNPNAT1 CABLES1 SLIT2 DPH3 UBAC2 METTL24 MED13L SNTG1 TWIST1 CXCL13 TLL1 TPK1 IKZF2 CACNB2 SCRG1 PRELID2 TACR3 GAS2 VLDLR PPP2R3A TAF1L NKX2-6 ZIC3 MAP4
LRRN3 RETREG1 RASAL2 FGFR2 DCAF12L1 ADAMTS18 NGF ID4 RGS1 LITAF SMOC2 PITX2 PRKD1 PTHLH TAL2 OR2D2 SLC7A11 PSMB5 DYNC1I1 NR2F2 NDUFS4 PDGFD TP63 WNK1 EEF1A1
KIAA1217 COP1 GDAP2 FBN1 PIK3CG LINGO2 CAPZA3 INTU PIK3C3 CD200 GPHN IMMP2L SMIM3 NTM CXCR6 CD34 RNF32 LHFPL2 LHFPL6 VPS13B FHIT LRATD1 FGF2 ITGB1 MGAT4C
NMUR2 ACTBL2 SLC8A1 PHF14 MYO1E ALDH1A1 VWC2 SPMIP3 GYG1 APOBEC4 PTPRO RBM25 GBA3 TBC1D2 OVGP1 ZBTB10 ACKR4 ZCCHC2 SPMIP2 KLF5 SH2D4B CCDC149 NRXN3 ZFAND3 RPL10L
PITPNM2 SACK1B ITSN1 SFRP5 MRPL3 NPFFR2 HPSE ARHGAP42 DCBLD1 PIK3C2A SOX6 ADAM12 GPALPP1 GAPVD1 PTPRR KCNJ11 ATG10 VWC2L C10orf105 FTMT SHISA3 MS4A5 CADPS2 CWF19L2 FAM114A2
DOCK4 KPNA1 MAST4 RHOJ SLC9A9 CDC42SE2 RTRAF CNTN5 USP13 LRAT PDE1A GLDC NFATC1 NUDT9 DDX50 SOX2 ZSWIM2 FNDC3A R3HCC1L TEX13C GRIP2 MUC6 SC5D TMEFF2 B3GLCT
LAMB1 ARB2A MCM9 SYBU OTOR NYNRIN HABP2 TK2 TRPM6 C6orf58 KLHL13 GMCL1 TERF1 PLOD2 DCSTAMP EFNA5 SLC38A1 NHLRC3 CYP26B1 TRANK1 HK2 PLEKHG1 VAC14 TMEM144 CDK14
PDE8B DUSP26 SLC24A2 FGF18 LMTK2 HAPLN1 XKR9 PPP4R3C ANO10 PEX5L TENT4A ADGRA3 STARD4 CDH2 MED12L DLG2 MAPRE2 SYT1 ARHGAP22 BECN2 CNTN4 ASB6 DSC1 TNFRSF21 GPR22
SCN10A NTRK2 OSTF1 IFT57 ARHGAP21 FIBIN AKAP13 DLD MXD3 YAE1 HIP1 GC GJB7 ANKDD1B ELAPOR2 ADGRV1 EMILIN2 ALCAM SMAD7 CCNY CRABP1 DMD SLC7A8 PAGE1 UBE2E3
HTR3C APLN UBE3D SLC2A14 SLCO4C1 SERPINA1 PCSK1 CLEC16A CEP78 LRRN1 BIRC3 MINDY4 UNC13C CYSLTR1 ZAR1L TMEM215 VPS50 PAG1 DNAJC10 HS3ST5 C1orf21 LAMA3 GALNTL6 TIMM21 KCTD16
ARHGAP10 SOCS5 RND3 GSG1 CHRM3 POLE4 REG3G NDUFV2 MYO1B PABPC5 NFXL1 KLHL31 SOCS6 GTF2A1L ROBO2 MOXD1 FGG NFASC ST6GALNAC2 GPD2 CDH12 PON1 ANKRD55 DCTN6 LAMA2
MOCS1 GRM3 ERC2 B3GALT1 FAM171A1 FSCB UQCRFS1 RAD23B IGF1 MEI4 DNER MAML3 HSPA12A KCNH7 MYRIP SLC44A1 HMGB2 DYNC2H1 GALNT13 STK26 COX4I2 NRG3 TTN SOX5 PHF8
MC4R FAM131B EXOC8 NCAM2 FOXF1 MED17 ACADM MAG COX7B2 ARL5B PIRT NDST4 ERICH3 ZC3H15 ATOH1 HTR1A CHST8 CAMK2D TMC1 DEUP1 FGF13 AADAT ANXA1 METTL4 SHTN1
SPANXN1 KCNK1 TNIP3 INVS DHRS3 TMEM167A PRSS23 PLXNC1 APELA COL9A1 FAM9B ASB13 E2F7 ADGRB3 SUCLG2 EPHA6 LRRC7 NRSN1 DCLK2 CDH6 HSPG2 POMP ATP6V1H GNG12 ADCY2
NEDD4L FOXD1 IVNS1ABP PDGFC ANO6 AFG2A OXTR KCMF1 LNX1 MACIR SERINC3 SETMAR COMMD7 PLK2 PKIA SORCS1 CYP2R1 DNAJC1 UGT2A3 ADCY8 XPNPEP1 HNMT PPDPFL APP HES1
TRAM1L1 VRK2 CREM ZWINT YY1 ARHGAP18 PROK2 LGR5 C7orf33 TMEM47 DERA CDC42EP5 RNF19A CFHR3 XIRP2 RAG2 LRRC55 GCSAML P2RY1 KCNE4 SYT9 DPYS TNS1 NLGN1 STAB2
IL15 LYPD1 GALR1 HMGCLL1 HEG1 CSN3 CSTF2T SLC16A12 SATB2 SPANXN4 EIF3E LRTM2 ADAM22 NEK7 BHLHE41 CAPN13 IQGAP2 RPL26L1 LHX5 CD200R1L COL12A1 TANK DAPK1 TRABD2A C2orf66
GPM6A C14orf180 UQCC5 VASH2 SYPL1 PKHD1 CACNB4 GATA4 TERB2 EPHA4 CHST9 ESR1 PICALM TBXAS1 PPM1H LIF RBM20 RAP2A PDZRN3 IFRD1 AKAP12 FOXN3 BRS3 FGD6 NR5A2
GYPA MYOM2 FSTL5 PDE7B ECT2 YTHDC1 APOA2 BDNF DEPDC1 ACSL3 TMEM200A TNFSF10 TBC1D9 THEMIS RGMB BMP2 TNFRSF19 WDR70 PLAT KHDRBS3 LRRC30 FGGY HPDL KCTD3 KSR1
ERVFRD-1 CWC27 ERAP2 TMEM106C FGF12 ZNF592 TFPI WWP1 HYDIN DCUN1D1 MBD4 MRGPRX1 NIBAN1 DHFR2 MBNL3 LMNTD1 SLITRK6 DTNA NENF RBMS1 SMNDC1 MGST2 PLXDC2 CCDC42 ADAMTS17
CLDN22 MCF2 ABI2 KIF2A TSHB RHOB CHAC2 LNPK ZP4 SLC4A3 DDI1 PDCD6IP ADAM29 PDC PPFIBP1 ZNF281 GABRG1 ZNF808 LDLRAD4 NAP1L3 EDIL3 DLX6 CLVS2 TGIF1 TRPS1
GZMA KIF26B FOXC1 SLCO3A1 SDC1 COX7C ABCA1 UTRN GPR171 RAP2B PALLD FGF20 CPQ NRG1 FGFBP3 CLDN1 IGF2BP3 TUSC1 OR6Q1 PPIB BCKDHB HUNK GAB2 JPH1 CGGBP1
MYO16 B4GALNT3 IGFBP3 TM4SF4 C18orf54 STAC UGT2B4 OR5M1 MAGEB17 PTPRT BLZF1 ADAM9 MAN2A1 CCDC3 TNFAIP8 LEPR MPDZ USP54 FGF6 RASSF9 CDH5 PCDH9 UBE2W C11orf87 KCNH1
KLHL4 MMADHC PHF3 GPR149 GYPC CFAP299 BARHL1 SLC44A5 FOXI2 GBP1 GBE1 PPP1R12A ASAH1 COL1A2 RALB PCSK5 GPATCH2 ITGA8 SCHIP1 GNAI1 AKR1E2 TMTC2 GMDS DDX52 CNN3
ST18 NFKBIZ L3MBTL3 FAM180A UGGT2 FAM241A SORL1 BMP10 CXXC4 STAT1 ZNF33B GPR45 KCNK9 POSTN NUDT12 FSTL4 CEP128 CDH9 ATP2B4 PCDH7 SFXN5 GHR SMARCA2 IL1RAPL2 PPP6R2
SDSL TLK1 DLC1 GFRA1 ZNF182 WDR17 DACH1 VEPH1 HMBOX1 IRX1 PPP4R3A SLITRK1 ADAM19 NALCN MLANA GADL1 DUSP5 CAVIN2 KCNAB1 TACSTD2 SLC1A1 RAP1B MYH15 CNOT10 NEGR1
RGS18 STMN2 KICS2 NOG BZW2 SASH1 TMEM161B PLA2R1 MFSD1 UCN3 DCTD FRMD6 ITPR2 POPDC3 VAMP3 PTN GASK1B ERMN SLC1A3 KCNV1 SESN1 DOCK9 TSN SLC38A11 CERKL
NID2 PRMT6 SLC35F6 STATH MAP3K4 G3BP2 UBE2V2 GUCY1A2 NBAS ZIC4 KEL PEG10 EEF1E1 NUCKS1 TNFRSF11B TMEM106B SMAD4 EXPH5 PTPN14 IER5L RFPL4B IL7 DLEU7 ANKFN1 FRMD4B
PTPN13 PLG PLD5 MDGA2 C1orf226 CNKSR3 AIMP1 SLC5A7 NSMAF ETNK1 DGKH MYPN CTSC SLC5A8 ASIC5 CST7 NEUROD1 MDH1 GOT2 MB21D2 PTK2 NPPB CPAP PGM1 TBC1D1
HINT1 AKAP6 SMIM20 FRZB SLC4A4 LRRC3B NPVF ATXN7L3B TXK CCDC7 SP3 ZFHX3 PNPLA1 STAU2 PTPN23 PIGS DNAH7 COX7A2 MYOZ2 GPAT3 GRIA3 ARL4A KCNH4 APBA2 TENM2
DAOA MCTP1 NOL4 LRRC4C SERPINB5 TCF12 NXPH1 KDM2B ADH7 IZUMO3 NCOA2 PLA2G12A RGS21 KRTAP19-8 FMNL2 MTTP ECRG4 SCTR SESN3 LYZ LIFR SNAP25 MTHFD2L KYNU RSL24D1
SLC34A2 LUZP2 MYLIP PRTG TGFBR2 CCDC196 ANK3 CACNG1 STX18 GJA1 DOK6 ASCC3 NTF3 ARL6 CNOT12 RAF1 MINAR2 HEXB SERTM2 ZNF236 AREG MAT2B EPS8L3 PDP1 C4orf33
SNX16 SELE OBI1 B3GNT2 PRR5-ARHGAP8 BICD1 ARHGAP20 NEMP2 CD36 BRINP1 RDH14 TMX4 PPCDC CLCN3 SCN5A PPP1R3A PKHD1L1 CETN3 TMEM200C MAPK4 LCA5 KIF21A PCMTD1 DIPK1A CYRIA
CARMIL1 PCDH15 CYP4A11 TMEM156 CP TTLL2 ACSL1 GOLGA7 CSNK1G3 EPHA3 CXorf51B PRDM5 SMARCA1 CCBE1 PCDH10 CNTNAP5 TMEM45A LCLAT1 PTGIS SPART MRPL45 PRKAR2B TBX18 SPATA13 MLIP
WDSUB1 CD14 SULT1E1 SIDT1 FANCF SDHAF3 LAMB4 KBTBD8 DMXL1 PPP1R8 IL6R SINHCAF PDE8A KPNA3 DHX32 RCOR1 XPO1 VPS13C SP4 DROSHA SORT1 EFEMP1 GMNC HECW2 PPP1R3C
PAWR FABP6 DDX47 ST8SIA4 MARCO HS6ST1 LAMC1 SLC38A4 FBXL4 EML5 MBL2 BMPR1B CDH19 ERAP1 ADGRG6 SLC48A1 CCDC172 ARHGAP32 RPS6KC1 UST TNIP1 TPBG RBM47 FAM13A DPH6
GDNF B4GALT6 CHODL RHOBTB3 OMA1 LRRTM3 SPRED2 HSF2 PSMD5 TM4SF20 SDCBP FILIP1L CPA3 MGAT5 TM9SF2 SH3GL2 OR2F2 PRG4 SRPK1 ISM2 STRA8 ATP1B1 F11 BMPER ZNF717
STK33 FBXL7 LRRTM4 GABPA DRAM1 SLC15A5 ST3GAL5 VWDE MGMT EEA1 URAD PTPRM ADD3 CLEC2L LAPTM5 NANOS1 SYNPO2L PALM2AKAP2 THOC1 SGK1 SCAF11 LMNB1 PROK1 TNFSF13B FYB1
KIAA1549 PID1 PGBD5 NPL CNTNAP2 DNAH6 POU2AF2 CRHBP KIF4B CCN6 LEAP2 BPNT2 ANKRD50 ATRNL1 DAPP1 GMPR SLAMF1 HECA BOD1L2 ZNF407 COL25A1 NAB1 FAM110C SLC16A7 LRIG1
NAV3 DCP2 APCDD1 OTOL1 KAT14 AGTR1 PGS1 C1QL3 B3GALNT1 RASSF10 TM4SF5 RABGAP1L MYLK ZZZ3 BNC2 CBLB FMN2 ZDHHC14 C2orf80 NUP35 ADCY10 SLC25A36 RFK IMPG1 SETBP1
SPPL3 CLDN14 FZD4 PKP2 IPO5 FRMPD4 NCK2 MNS1 ASAP1 FAM171B NT5E NEK10 POPDC2 SULT1B1 AMPD3 SKAP2 ISX COL6A3 PKN2 CTNND2 LSM8 MSTN RFC3 DDX1 PBX1
DPP10 LRRC70 RAPGEF2 ROR1 KCNQ5 FNDC1 MRPL33 MME STARD3NL EPHA7 NLRP3 GPAM TIPARP ABTB3 QTMAN KITLG KCNIP4 TP53AIP1 NR1H4 FGFR1 ANKRD30A LDHB CDHR3 SAMD5 GPC4
TMEM68 KCNMB3 NFIB CDKN2B CCL20 FAM186A MMUT SLC39A10 RMND1 ACTN4 AKNAD1 KCNU1 P2RX7 OLIG3 SRGAP1 MTNR1B ZC3H13 AK5 C11orf58 OSBPL6 IRX2 UGT8 MAP2 FEZ2 PGCKA1
ADGRL3 FIGN SRBD1 ETFDH MTUS2 CNIH3 LYST AGA RBFOX1 SH2B3 TLCD4 SLC35F3 CNKSR2 TFAM GABRB2 TENT5A ANGPT1 CDK1 APOB TAS2R1 ACSL6 ATP6V0D2 COL4A6 NMNAT3 TRAF3IP2
PCDH18 TBL1Y NRXN1 TMPRSS11B RNASE9 ZFAT ENPP2 MAML1 LIG4 ZFP57 COL4A1 CD47 TPH2 JAK2 RIMS2 SST NDFIP1 CSRNP3 BRF2 KIT SH3GLB1 ARMC2 PPARGC1A FSHR ST6GAL2
OSR1 PACRGL RXFP2 TIAM2 PRICKLE1 SLC3A2 TCF4 USP2 CYSTM1 PRORP MRPL55 ZBBX STK39 TMEM212 FAM107B COL14A1 TRAPPC9 TENM1 ZBTB20 RLN2 GRIK2 SVIL FBN2 OPRM1 UPK1B
TTC23L INSC VCAM1 ACYP2 LBR FRMD4A TXLNB SHOX2 CUL1 CCDC179 PLCZ1 CCDC191 MSR1 CCNG1 GRB14 KCNV2 TOMM6 MROH2B MBP PTX3 RIT2 NOVA1 CAMK2G SLN SMAD2
EGFLAM AJAP1 PLCH1 PLEKHA5 SLC5A3 SH3TC2 BCL10 MTR ARFGAP2 NELL1 ZDBF2 DPP4 DENND2A SYT16 GCLC MYC ZNF367 PPFIA2 POM121L12 ETV1 RAB12 COLEC12 GCN1 RBMS3 ESRRG
RHBG DNAJC24 DUSP16 CALD1 ARMC3 TRIM24 COL22A1 TP53I11 RAI14 DHX36 TNNI3K HIVEP3 CWC22 UFL1 USP25 NPAP1 CDK20 GLIS3 TBX5 SLC35F4 SLC35F5 SSH2 MYOF AGFG1 ST6GALNAC5
CDCP2 IFNA2 PCLO ABCB11 ADGRL4 SOX11 ZNF703 GZMB RTN4 RORA CYTIP ADRA1D MYO10 TMEM132D GPR26 GALNT7 SPCS3 ST8SIA1 PDE9A GRAMD1C SRPK2 ZNF711 CD226 SELENOT FNTA
CDC14C TFEC RARB SLC2A9 SBSPON PLPPR1 DGKB RICTOR PTPRQ RTKN2 EXOC6B SLC37A2 ZBTB49 HDGFL1 AP3B1 MAGEB18 STMND1 COL23A1 NKAIN3 IGFALS VGLL4 TCAIM TSSK1B KLHL1 PRDM14
SELENOF UPP2 EPHA5 FAT3 NR3C2 KCND2 ST6GAL1 CLSTN2 TTR ADCY9 JADE1 MITF RBM7 PTBP2 LRRCC1 SPHKAP CDCA7L RP1 PLCE1 ANO1 PMVK JMJD1C SLCO6A1 FEZ1 GRXCR1
MID1 EIF4E TMEM150C DCBLD2 LDB2 TET2 RPE FOXJ2 CAPZA2 POU4F1 ATXN7 CDKL4 FLNB DYRK1A RGS7BP GCNT1 CPA6 STPG2 PREP SLC37A3 SLC6A15 DCC INSYN2A SREK1IP1 TGFB3
CDH18 TFCP2L1 COL11A1 ARL14EPL MECOM PRG3 PRMT2IP TSPAN18 RAPGEF6 SPATS2L DIPK2A GPC6 LRFN5 COBL CDK19 LIX1 ZNF385B TRIM9 MAP1LC3C CTTNBP2 DORIP1 WNT2 TRIM42 INHBA GREM2
CENPU SHB SAT1 ACSM4 GCA ACSS3 SEMA3A LARP7 TMEM117 ALOX15B CTTNBP2NL FAM181B CSNK2A2 STOX2 RSRP1 CYLC2 TACC1 TPBGL NCALD PLD1 CGA MTMR2 CALCRL DNAJC3 LLPH
PHLDA1 AKAIN1 GPR151 BATF2 TNFSF11 FBXO15 DAAM1 NYAP2 NALF1 ADAMTS3 PDE1C SMYD3 SH3D19 TAFA2 FASLG OR51E1 POT1 SYT4 ANKRD7 PIK3C2G INPP4B CNBD1 ARL8B LIN7A NCAM1
LRRTM1 KCTD8 OSMR DNAJB6 KRT8 PLCL1 BPGM CRB1 HPCAL4 MAP3K7 ART3 PDLIM1 FKBPL ADGRG7 SLC35D1 HACE1 BCAT1 CRYGN CREBRF VAV3 NAALADL2 SGCD ACO1 IFT74 HNRNPA3
PACRG DDX53 DUSP6 OCLN STK3 PAPSS1 CPM TRIM44 PRKACB FOXP1 CD38 ARL4C MMP20 HCCS TAS2R16 LUM CDH7 DIRAS3 COG3 MTDH AGK RPL15 ANKRD17 TMPRSS11A TECRL
IFT88 KANK1 TMEM135 RHOU EXOC6 DDX18 TSHZ3 KCNN2 SLC35F2 IL13RA2 KDR PWWP2A TMTC1 DHFR TYRP1 ANK2 ZBTB18 SPATA9 TBK1 MEF2D EVI5 CRISPLD1 YTHDC2 POU5F2 PANX1
SAA1 EPC2 TSEN15 PCED1B WDR72 SMCO4 MYRFL BCL2L14 CCDC125 RYR2 SLC19A3 ETFBKMT GLRA1 SIPA1L3 APLNR SYNJ2 CD180 NOX4 TTC8 HTR1E PON2 NPY5R WWC2 C12orf71 ZNF277
MANEA BCHE FCRL2 ARHGEF9 ACTR3B NECTIN3 NCOA3 ATP5MC3 ZBTB38 DKK2 SLC5A12 REXO2 IDH1 UGT2B10 THSD7B HIF1A CCL28 SLC46A2 ECHDC1 RBPMS SLC46A3 TENM4 POP5 TNN SLC25A28
TCEAL8 SORBS1 WAC ERBB4 SCIN SUCLG1 SPOCK3 ASAP2 EXT1 ZHX2 GALNT5 SLC25A31 ZC3HC1 H3-5 IFIT3 KCNC4 ADAMTS12 ARID1B ZFPM2 UTY PTPRD SND1 MRTFB SEL1L MRPL1
KLF4 LMBRD1 XYLT1 ANXA3 RHPN2 EPCIP SLX4IP TAB2 RNF146 BMP4 LRIG3 SATB1 SLC16A9 CYP26A1 PRR20C HTR1F GCNT4 DCAF8L1 FBXL17 CELF2 ALX1 F5 SSTR1 LYZL1 SMPX
EDNRA FOXN2 ZNF385D TMEM120A IL2RA SLC16A2 MRPL15 PLPP3
